POU5F1B (POU class 5 homeobox 1B)
Homo sapiens, ChEA3 tissue library, hematopoietic

Content: genes co-expressed with the factor in samples of this tissue

Co-expressed genes (300):
RP11-173M1.3, RP11-670N15.2, CES5A, M1AP, RP11-121C6.4, MYF5, SFTA3, CETN3, CDHR4, LARP1B, FAM231B, MED18, C1orf167, TRBV4-2, DYNLT3P1, RP11-315O8.1, AICDA, WDR97, KCNG4, PLOD3, PKD1L2, AC007040.11, RP11-393N21.1, SGCA, GPN2,
CYP1A2, MCOLN3, GTF2IP13, RP11-295P9.13, CMKLR2, C18orf32, RSPH3, POMZP3, SMIM7, CCDC198, OR51E2, SERPINA10, PAPOLG, RAB11FIP4, CTH, AC073551.1, GP2, BDH1, FAXC, BMPR1A, HINT2P1, ABHD18, PCDHGA1, RP11-240E2.2, RP11-483G21.3,
MUC21, RPL36AP53, P2RX5-TAX1BP3, LMNTD1, MTND5P20, PIF1, CEP126, OPHN1, FLRT2, CYP46A1, EVI5, SZT2, HNRNPA1P40, F2R, ZNF774, HCAR1, ST18, AC025335.1, ANKRD20A8P, PDGFC, INTU, FSD2, LPIN3, TAF1L, CAMK1,
GPC2, RP11-29H23.5, PLA2G4C, BP-2189O9.2, HAUS8, C19orf12, MTCYBP5, ANKRD20A3P, GINS1, TMEM128, DPYSL5, GIPR, GLIPR1L2, AP4E1, SOWAHC, FADS6, TMEM192, CDC20B, TCAF2, CACNA1A, HAMP, FARP1, ZNF571, SHISA2, CHRNB1,
RAD9B, GTF2IP12, CHST5, DNAH2, CH17-248H7.2, C5AR2, SLC25A53, ZNF969P, DMWD, DGCR5, CTD-2245F17.3, CRPPA, DRAXIN, ANKRD18DP, ZNF519, HOXB7, IL21R, RP11-621H8.1, CAMK2B, PRDM5, ABCC9, AC013470.8, NPFFR1, SMIM12P1, DMC1,
TFAP4, FAAP20, SLITRK2, GPR137C, SLC25A16, TSPAN10, CHST6, COLEC12, POLN, FAM9B, FER1L4, SLC28A2, RP11-113I24.1, SEPTIN14, CALHM5, MED28P8, USHBP1, PDE4C, AC006509.7, ZNF483, SLC4A5, MYH7B, PMCHL2, DLEC1, RP4-725G10.3,
MAST1, RPL7P34, MOGAT3, CNDP1, ZNF43, MYO7A, STMND1, ANKRD20A17P, TCF23, APOL1, CLN5, GGT6, SLC7A14, CIROZ, MARCKSL1P2, DAPK2, FUT2, AC156455.2, ANKUB1, MARVELD3, MAS1, RP11-184C23.4, SKINT1L, TPK1, SLC34A2,
MCF2L2, SLC5A8, TMEM106B, RP11-192N10.2, GSDMA, LIPG, SEC61G, OPRD1, ZNF724, SIM2, UQCRHL, ALG14, HMCN2, ADAM29, CCDC40, MTERF1, SLC35E3, TTC16, DET1, MGP, TRIM16L, GLB1L3, VMA12, TNIP3, POPDC1,
GIMAP1, MORN3, ZNF19, HYKK, RRN3P1, AQP6, TMC7, SUGT1P3, JAM2, SSTR2, MOBP, SLC29A4, ZNF37BP, SAMD5, SYNPO2L, COX18, PIGR, TYRO3, LINC03042, RP11-74M13.4, RIPPLY3, RP11-15G8.1, RPS6KA6, CA5A, DNAL1,
RP11-492I2.1, SCRG1, PCDHA5, IQCC, STK3, PDE6A, KLRD1, SCIN, DACT3, TMEM130, TSLIG3C, UNGP1, CPLANE1, PRR27, AC005086.3, CATSPERB, LRTM1, GTF2IP20, EML1, PRELP, PLGLA, KCNK3, AC073065.3, ERCC4, ADAMTSL3,
COL20A1, TIPE3, PRR19, IZUMO1, PODNL1, TLCD2, RIMS2, RAB40B, ZNF382, CCDC141, RPS3AP26, TTYH1, SLC25A45, DRC12, SEPTIN4, PLPP2, GHR, TNNT2, PCDHA4, ACO1, CSTPP1, MAPK13, ZNF674, LIMK1, IYD,
AC093166.3, ZNF283, ARHGEF4, HINFP, YWHAQP5, TACC2, ZNF713, KLLN, MINAR2, REPS2, LRRC74BNL, IQANK1, MOCS3, SOX13, CYP2B6, POLR2J3, XKR9, SPRING1, CEACAM19, GREB1, AC016712.1, SLC27A5, FFAR2, PSPN, NIPAL1
